RNA-3'-phosphate cyclase activity
Sus scrofa, Gene Ontology annotations

Catalysis of the reaction: ATP + RNA 3'-terminal-phosphate = AMP + diphosphate + RNA terminal-2',3'-cyclic-phosphate.

Identifier: GO:0003963
Parent terms: is a cyclase activity; is a ligase activity, forming phosphoric ester bonds; is a catalytic activity, acting on RNA
Aspect: molecular function
Evidence codes: IBA biological aspect of ancestor; IEA electronic annotation

Genes annotated directly (1):
- RTCA (RNA 3'-terminal phosphate cyclase): enables, IEA; IBA
